# Inhibitory neuron, Hippocampus

Organism: Homo sapiens
Source: CellMarker 2.0
Tissue: Hippocampus
Condition: normal

Marker genes (9):
- VIP (vasoactive intestinal peptide): experiment (PMID 31942070)
- CALB2 (calbindin 2): experiment (PMID 31942070)
- DLX1 (distal-less homeobox 1): experiment (PMID 31942070)
- SST (somatostatin): experiment (PMID 31942070)
- CCK (cholecystokinin): experiment (PMID 31942070)
- NR2F2 (nuclear receptor subfamily 2 group F member 2): experiment (PMID 31942070)
- GAD1 (glutamate decarboxylase 1): experiment (PMID 31942070)
- LHX6 (LIM homeobox 6): experiment (PMID 31942070)
- GAD2 (glutamate decarboxylase 2): experiment (PMID 31942070)

Cell Ontology: CL:0008029
Papers: Decoding the development of the human hippocampus. Nature 2020 (PMID 31942070)
